Organism: Rattus norvegicus
Source: Rat Genome Database disease ontology annotations
Evidence codes: IEP expression pattern; ISO sequence orthology

Genes annotated directly (5):
- Trpv4 (transient receptor potential cation channel, subfamily V, member 4): ISO PMID:32661579
- Hspa1b (heat shock protein family A (Hsp70) member 1B): ISO from CTD PMID:16627676
- Acadvl (acyl-CoA dehydrogenase, very long chain): IEP PMID:17374454
- Il6 (interleukin 6): IEP PMID:23993269
- Trpv1 (transient receptor potential cation channel, subfamily V, member 1): ISO PMID:32661579

Further genes annotated to more specific terms (39):
Pygm, Alpl, Chrna1, Hsp90aa1, Fos, Relb, Cacng1, Nfkb1, Casq1, Serpinc1, Il1a, Slc8a3, Hmgb1, Stac3, Gpx1, Nos1, Rel, Il6r, Becn1, Il10, Jun, Gpt, Chrng, Myh3, Rela,
Il11ra1, Hsf1, Thbd, Hspa4, Tnf, Cacna1s, Proc, Chrnd, Trpc1, Slc22a12, Nfkb2, Ryr1, Asph, Il1b

Disease: Heat Stress Disorders
A group of conditions that develop due to overexposure or overexertion in excessive environmental heat.
Identifier: DOID:9001103
Synonyms: Heat Cramp; Heat Cramps; Heat Stress Disorder; Heat Stress Syndrome; Heat Stress Syndromes
Parent terms: is a Wounds and Injuries
Child terms with annotated genes: Heat Stroke (25); Hyperthermia (17)
